# monoatomic cation transport

Organism: Dictyostelium discoideum
Source: Gene Ontology annotations
Aspect: biological process
Evidence codes: IEA electronic annotation

The directed movement of a monoatomic cation, into, out of or within a cell, or between cells, by means of some agent such as a transporter or pore. Monatomic cations (also called simple cations) are positively charged ions consisting of exactly one atom.

Genes annotated directly: involved in, IEA (16):
- DDB_G0292830 (hypothetical protein)
- atp7a (P-type ATPase)
- DDB_G0292412 (cation transporter)
- DDB_G0286639 (hypothetical protein)
- nhe1 (Na-H exchanger)
- CAX1 (DUF307 family protein)
- DDB_G0283629 (cation diffusion facilitator family protein)
- DDB_G0281877 (hypothetical protein)
- DDB_G0282067 (cation diffusion facilitator family protein)
- DDB_G0290253 (hypothetical protein)
- DDB_G0278609 (hypothetical protein)
- DDB_G0273675 (P-type ATPase)
- DDB_G0285541 (hypothetical protein)
- DDB_G0273235 (P-type ATPase)
- DDB_G0291141 (cation diffusion facilitator family protein)
- DDB_G0269332 (cation diffusion facilitator family protein)

Further genes annotated to more specific terms (115):
- DDB_G0268360 (hypothetical protein)
- atp1
- DDB_G0284849 (P-type ATPase)
- DDB_G0288055 (K+ potassium transporter)
- DDB_G0287825 (hypothetical protein)
- DDB_G0284605 (P-type ATPase)
- zntA (zinc transporter)
- nad5
- patB (P-type ATPase)
- DDB_G0272999 (polycystin-2-like protein)
- vatP (vacuolar ATPase proteolipid subunit)
- ucr (Rieske iron-sulfur protein)
- vatD-1 (vacuolar ATPase subunit DVA41)
- vatA (vacuolar H+-ATPase A subunit)
- nad3
- zntB (zinc transporter)
- patA (P-type ATPase)
- DDB_G0267924 (Na+/K+ ATPase)
- cox3
- DDB_G0279065 (hypothetical protein)
- DDB_G0277181 (hypothetical protein)
- DDB_G0270104 (hypothetical protein)
- DDB_G0277971 (vacuolar ATP synthase subunit G)
- vatE (vacuolar H+-ATPase E subunit)
- atp5b (ATP synthase beta chain, mitochondrial)
- DDB_G0285587 (hypothetical protein)
- orfR1062 (hypothetical protein)
- vatM (vacuolar ATPase transmembrane subunit)
- atp9
- DDB_G0275377 (hypothetical protein)
- DDB_G0287617 (hypothetical protein)
- DDB_G0269864 (hypothetical protein)
- DDB_G0289985 (hypothetical protein)
- nad11
- nad4
- DDB_G0278675 (hypothetical protein)
- DDB_G0286043 (hypothetical protein)
- vatD-2 (vacuolar ATPase subunit DVA41)
- cxdA (cytochrome c oxidase subunit IV)
- cox1/2
- DDB_G0286429 (hypothetical protein)
- plc (phosphoinositide-specific phospholipase C)
- nad4L
- nad6
- mcfF (mitochondrial substrate carrier family protein)
- DDB_G0270186 (hypothetical protein)
- atp6
- vatB (vacuolar H+ ATPase B subunit)
- DDB_G0271672 (ZIP zinc transporter protein)
- DDB_G0281489 (hypothetical protein)
- DDB_G0272220 (hypothetical protein)
- DDB_G0273809 (ZIP family zinc transporter)
- cytB
- DDB_G0270160 (hypothetical protein)
- mcfE (mitochondrial substrate carrier family protein)
- ndufs4 (ETC complex I subunit conserved family protein)
- iplA (Ca2+ channel)
- cxgE (cytochrome c oxidase subunit VIIe)
- nad9
- DDB_G0274141 (hypothetical protein)
- DDB_G0285545 (hypothetical protein)
- vatH (vacuolar ATP synthase subunit H)
- atox1 (copper transport protein)
- ndufs8 (NADH dehydrogenase Fe-S protein 8)
- DDB_G0289715 (hypothetical protein)
- DDB_G0269220 (cytochrome c oxidase subunit VIb)
- DDB_G0269046 (NAD+ transhydrogenase)
- commd3 (COMM domain-containing protein 3)
- p80 (endosomal membrane protein)
- nad7
- DDB_G0284955 (P-type ATPase)
- ionA (ATPase, P-type cation exchange, alpha subunit)
- DDB_G0287959 (hypothetical protein)
- cxgS (cytochrome oxidase subunit VIIs)
- ndufv1 (NADH dehydrogenase ubiquinone flavoprotein 1)
- p2xE (hypothetical protein)
- nramp1 (natural resistance-associated macrophage protein)
- p2xD (hypothetical protein)
- mmgt (TMEM32 family protein)
- kcnma1 (calcium-activated BK potassium channel, alpha subunit)
- zntC (zinc transporter)
- DDB_G0275815 (natural resistance-associated macrophage protein)
- DDB_G0282971 (hypothetical protein)
- DDB_G0268810 (magnesium-translocating P-type ATPase)
- DDB_G0278047 (hypothetical protein)
- vatC (H(+)-transporting ATPase)
- p2xB (hypothetical protein)
- mcfU (mitochondrial substrate carrier family protein)
- potA (calcium-activated BK potassium channel, alpha subunit family protein)
- zntD (zinc transporter)
- nad1
- p2xC (hypothetical protein)
- ndufs7 (NADH dehydrogenase Fe-S protein 7)
- vatF (vacuolar H+ ATPase F subunit)
- DDB_G0279183 (P-type ATPase)
- ndufv2 (NADH dehydrogenase)
- DDB_G0275169 (hypothetical protein)
- DDB_G0289105 (two-pore calcium channel protein 2)
- DDB_G0292478 (hypothetical protein)
- DDB_G0269590 (P-type ATPase)
- DDB_G0289473 (P-type ATPase)
- DDB_G0281643 (hypothetical protein)
- DDB_G0287331 (hypothetical protein)
- cyc1 (cytochrome c1)
- DDB_G0273091 (ZIP family zinc transporter)
- DDB_G0282801 (involucrin repeat-containing protein)
- DDB_G0281921 (ZIP zinc transporter protein)
- DDB_G0275813 (hypothetical protein)
- nad2
- DDB_G0274331 (vacuolar ATP synthase subunit D)
- DDB_G0291384 (hypothetical protein)
- p2xA (P2X receptor)
- DDB_G0291275 (hypothetical protein)
- DDB_G0275951 (hypothetical protein)
- DDB_G0289707 (DUF125 family protein)

Identifier: GO:0006812
Parent terms: is a monoatomic ion transport
Child terms with annotated genes: metal ion transport (76); monoatomic cation transmembrane transport (128)
